U937
Homo sapiens, Harmonizome dataset CCLE Cell Line Gene Expression Profiles

Set type: cell line
Association: gene-cell line associations by differential expression of gene across cell lines
Measurement: gene expression by microarray

High expression (580):
ADGRA2, CCDC136, SETDB2, SLC26A9, FANCE, CST7, CD93, CLEC2B, GLO1, COX8C, SLC25A12, ZNF76, LILRA2, HAT1, FAH, NXF3, DEF6, KBTBD11, TNN, CCDC22, MAPK14, PDK1, FAM187B, C5orf47, WDSUB1,
CYP46A1, SIGLEC7, PNPLA1, PDYN, HS3ST2, GLB1, LRRC18, ERLIN1, TMEM163, TRAIP, COLQ, LIPT1, LOC100507520, SKIC8, DMXL2, ANXA2R, SIGLEC5, PMS1, GARIN6, SPART-AS1, RNASE3, SPG21, SH3GL1P2, IZUMO1, COPS2,
ESD, KCNJ5-AS1, PARP16, PXK, FKBP5, PTH, LAMP5, SCCPDH, HOXA11-AS, L3MBTL1, CLEC12A, TREML4, WBP2NL, OSGEPL1, HOXA11, HTRA4, C8B, RFX2, ZNF449, ANKRD35, MOSPD3, SPATA12, MCEMP1, ST20-AS1, ZNF280D,
USP4, KCNAB2, LOC100507557, HS1BP3, LRRC3, CAB39L, TMEM255B, TNFSF13B, FBXO10, TREX2, CLEC12B, FCN1, KCNJ1, CLEC5A, FCGR3B, DNAJB8-AS1, TPSAB1, SRF, FAM170B, CDADC1, VPS16, AARS2, ABCB7, SF3B1, HAR1A,
TAX1BP1, SPG11, ACSS1, CDAN1, CLYBL, ZNF768, GTF3C3, TBXA2R, VENTX, ANAPC4, LRMDA, LOC285692, CLECL1, LOC286437, AFF2, ZNF438, PLEK, FIG4, UCN, LAMB2P1, CAGE1, PHKA2, UBOX5, ELANE, TMEM229B,
KLHDC3, SLC75A1, MVB12B, TMEM266, MMS19, IDH3B, NANP, CPNE9, NLRP6, CLTCL1, MIS18A, DPP8, QTGAL, MAPKAPK3, CTSG, MCEE, CAPG, PYDC1, DPEP2, PCYOX1L, RUSF1, LILRB2, LIAS, MTMR14, NKG7,
GANC, ITGB2, RIN3, EDEM2, EDDM3B, PPP6R1, NSMAF, TPP2, CNPY3, APH1B, SNUPN, ZFYVE26, KCNE5, ARHGAP11A, LRRC63, BCKDHA, RAB33A, FBXO43, PDCD7, LINC00051, RETN, KLKB1, CCDC54, MMUT, MAGEC3,
LOC151174, PIBF1, F8, MAN2B1, METTL21C, TRERF1, HRH2, USP8, TUBGCP4, INSRR, OLIG1, SLC39A3, CD300LF, SUCNR1, CIAO2A, TBR1, TAMM41, TBC1D2B, OSCAR, MEIS1, CEACAM4, PSTPIP1, TMCO4, C3orf80, SNRK,
SIGLEC17P, GALK2, HCK, POC1A, C15orf61, EIF4E3, PIAS1, TAFAZZIN, ZNF473CR, HADHB, TWF2, MAVS, INTS10, CLPX, DENND3, TRMT61B, CEP152, NFAM1, MARCO, DIAPH2, LOC339568, DIS3L, TRPM7, AK2, HADHA,
CD160, AZU1, MS4A7, CRTAM, NAA80, RCBTB1, CNTNAP4, DOP1B, ANKRD28, MYCBP2, MYO7A, FAM120B, RNF8, HOXA10, PPARD, FHL3, CCNA1, RNASE2CP, HEXA-AS1, MAD1L1, PRAM1, OPRL1, LGALS12, OR2H2, SIRPD,
LEO1, EHMT2, TMEM143, HEXA, AKR1A1, CLK3, KLC4, MNDA, DCSTAMP, SDS, SRPK1, TRPC2, NGLY1, ITPKA, ZMYM6, PPIH, LOC100507642, AFG1L, MKRN2, ARL8B, NUDT6, CCNB2, ARMH1, QARS, C1orf162,
KCNN2, SLC38A12, ZNF451, LILRA1, RAB27A, LONP1, COMMD3, MCM6, RALB, MS4A4A, SUV39H1, RNASE2, LYST, PRTN3, CCL5, PCDHB1, KRT2, LOC286178, DOCK11, THOC7, TGM5, CFHR5, LOC100130691, POLD1, HTR1A,
CUL7, TASOR, PARS2, HEMK1, HOXA13, ERICH1, RNF113A, CUEDC2, VPS8, IL21, TFB1M, DUT, ASB17, KCTD19, NREP, ATG3, PGK2, COQ8B, ACOX3, MAP2K5, OR8B2, NT5M, MFNG, C8G, MX2,
MAN2B2, SCAMP2, OSBPL5, SLC22A16, FCAR, LINC00304, VAMP7, GRIP1, STAR, CMTR1, C16orf82, SF3B6, SIGLEC6, LRPAP1, TECTB, BTK, GUSB, LOC644135, KTI12, SLC22A9, LINC01553, TREH, CEBPE, VPS33B, SNX1,
FCER1G, APOBR, KCNAB1, NODAL, CRHR2, MTFR2, NXT1, TAOK3, CHST13, SIRPB2, NIT2, NPRL2, PTPRA, SUGP2, RBBP7, HCST, SCN2B, HOMER3, MMP25, HRC, ORAI3, SPEM1, INTS6L, NCKAP1L, SEC31B,
MS4A14, LRG1, WDR37, GFI1, PPP1R27, OARD1, CCL23, C2, ZNF343, CD4, PSMF1, FUT7, ALDH4A1, KLHL31, P2RX1, ABCD1, ZFP36L2, PRSS37, ZNF555, SULT1A1, ASAH1, SLC66A2, RAB3GAP2, PPIL1, PPIG,
FAM78A, HNRNPA3P1, MID1IP1, EEF1AKMT3, LDAH, ZNF318, USP48, INTS14, SLC26A8, ANKRD27, MINAR1, GK, GPRC6A, RPUSD3, PCBP3, LYAR, PHF11, CHSY1, PLPPR3, ATP8B4, PPP3R1, SLC17A9, DBP, TRAV23DV6, RAP1A,
CACNG5, ERMARD, LOC100505784, TBXAS1, CSN2, DARS1, SNRPB, ZNF541, DNPH1, ATP2B3, RASSF1, RHOXF1, PCED1A, RNF130, ATG7, TXNRD3, PTPN5, IREB2, USP20, ADISSP, TAF1, SLC25A28, SMIM10, ZNF248, MS4A6A,
YARS1, FAM24A, MYO1F, CPSF3, CSF3R, HPS1, TSGA10, PIWIL4, LOC100506882, CENPW, IL17RE, RPGR, KLF1, TRAV25, RBM43, KCNE1, OLA1, ABHD14B, PCSK4, ZNF182, POU5F2, TASL, ZRANB2-AS1, CCDC93, CFAP119,
PRR14, DYM, ZMAT1, POLR1H, THOC2, FLJ32255, AGO4, GPR12, SLAMF8, LOC100506526, DENND1A, MDH1, METTL8, LYSMD2, FAM47C, TAAR2, PEX3, NEK3, RBBP6, MS4A3, LINC00588, ADCY4, RNF135, USP6, ATP6V1E2,
LOC284600, HP, PSMG2, ZNF275, DNAJC5B, LOC100130872, PIGB, HERC2, CLCN7, UQCRC2, NKRF, CARD9, CDK5RAP1, MTR, ADA2, WDR27, HTR1B, TBC1D5, STIMATE, FCER2, CIMIP4, LRCH4, RENBP, ANKRD23, TSNAX,
APEH, WAS, OR8G1, AOAH, HERC1, KLRF1, HK3, TNNC2, RCBTB2, LMX1A, AGTRAP, HCG9, SIRT2, LOC100507054, ASIC1, PKDREJ, CCDC30, SYF2, HNRNPU, ART3, CXCR2, CD33, LOC100506446, TFEC, TYROBP,
ANKLE1, CEP83, SLC43A1, PTCH2, CCDC169, LAIR1, HUWE1, PALB2, ARHGEF10, NUFIP1, CAMKMT, ARHGEF6, ADRA1A, IL40, PRKCB, ASTE1, PARVG, UBR2, CFD, ZDHHC14, PEBP4, GNAO1-AS1, ZNF536, EIF2S2, FPR2,
CTXN3, TNFSF14, ACACB, VN1R2, SPAG6

Low expression (203):
PHAX, FRS2, TLR8-AS1, ZNF678, ZNF562, WWP1, FNIP1, DOLPP1, CANT1, ZNF232, TRAV8-3, PELI1, DNAJB11, CBLN1, REEP3, SDCBP, ATF6, AFF4, VEGFB, VTCN1, HMGN3, COPS9, ZMAT3, ZNF80, TFRC,
SLC25A25, CDC42BPA, AKR1B1, SYNJ2BP, CD59, TTPAL, UQCRQ, MOCS2, BLMH, PFKM, PTK2, SPR, PPP2CA, OXR1, ZNF14, OSBPL11, SNX19, NIPA1, TMEM9B, CROT, OTUD7B, ELOVL6, SPDYA, SEC14L1, ZNF446,
AEBP2, BTG3, TP53TG1, PSMC5, CTTN, ZNF624, ALG1, ACP2, EXT1, P4HA2, ORMDL2, SYNE2, TSG101, DNAJA1, LINC00311, SEPTIN2, MAPK1IP1L, SGPP1, DDX6, RAPH1, SDHAF2, ACP6, SLC38A11, WDR35, NECAP1,
ZNF765, PPP6R3, DDX5, PCYT1A, EPB41L5, ALG14, SLC8A2, SGSH, GGH, PRKCA, PYCR1, TOB1, SEPTIN11, CD81, SMAD5, MTMR2, CRLF1, TMED2, MAP4K5, LRTOMT, PABPC1L, SKIL, CALCB, TUBG2, PDLIM1,
TRIM47, FBXO28, SDF2, CCDC50, ZNF479, LOC150051, IGSF11, UBE2Z, ZNF19, CCDC34, KIF3A, MBIP, EIF4G2, RRAS2, HNRNPLL, PACS1, JKAMP, CEP70, ABCA11P, TEF, MBOAT2, ATP6V0A1, TCEAL1, COQ4, NAT14,
CSTPP1, ANKRD40, PCDH10, ZEB1-AS1, JPT1, EXOC3L1, PRKD3, DLG1, SCN3A, IL1RAPL1, VMA12, FHL2, KIR2DL3, FAABTP, ZNF823, ZCCHC18, HDAC4, LRP6, BIVM, TAS2R41, MFN1, ZNF594, MRPL27, CDK2AP1, RAB21,
TRIQK, TTC23, MNAT1, ASMT, YBX3, TAS1R2, LRCH3, MLH3, TMEM184B, DCLK2, PKP1, ARHGEF12, DRAP1, SMAD1, EXOSC6, MORN4, C22orf46P, POGLUT2, ARRDC3, DNAJC14, PHKA1, SEPTIN9, PRRT3, LINC01465, OR5P3,
CCDC186, CDC42SE2, MTERF4, MLF1, AP4S1, SORBS1, MIRLET7BHG, GNA11, RC3H2, KBTBD4, ZFP36L1, MYO1C, SMIM15, MRPL49, FZD6, DDN, LAMTOR1, SLAIN2, GMFB, ASAP2, FAIM, FSCN1, EMC9, RHOBTB3, PTP4A1,
CHD7, DCUN1D1, CYTH1
